# 7-methylguanosine mRNA capping (GO:0006370)

Organism: Caenorhabditis elegans
Source: WormEnrichr library Coexpression Predicted GO Biological Process 2018
Set type: genes predicted for the term from their co-expression with genes already linked to it

Genes (150):
ani-2, ani-3, apc-1, apc-10, apr-1, aspm-1, athp-2, brd-1, C24F3.2, C47E12.2, capg-2, cdk-1, cdk-11.1, cdk-8, cec-3, cel-1, cfp-1, cid-1, cids-2, cku-70, cogc-2, ctf-4, ctf-8, czw-1, div-1,
drp-1, dsh-2, dvc-1, edc-3, eef-1G, efl-1, eri-1, exo-1, F40F8.11, fan-1, fbf-1, fbxl-2, fem-3, gad-1, glp-1, gna-2, gon-14, gon-4, gphr-1, gro-1, him-1, him-10, him-17, hira-1, hsr-9,
ify-1, imp-1, ints-2, inx-14, isw-1, lag-1, lex-1, lin-35, lrr-1, madf-8, mans-4, mcm-4, mcm-7, meg-2, meg-4, mes-1, mes-4, mes-6, mett-10, mex-6, mom-2, mre-11, mtg-1, mtr-4, nasp-2,
natc-1, ncbp-1, ndc-80, nfyc-1, nop-1, npp-10, npp-15, npp-16, npp-21, orc-1, orc-5, pafo-1, pash-1, patr-1, pgs-1, pink-1, pir-2, plk-1, plrg-1, pold-1, pold-2, pole-1, polk-1, pri-1, R05D3.8,
rad-50, rbbp-5, rcor-1, rnr-1, rpa-1, rsa-1, rsa-2, ruvb-1, san-1, sel-10, sin-3, sir-2.1, skpt-1, slc-17.2, slx-1, smc-4, smn-1, smu-1, sna-1, snpc-1.1, spd-2, spn-4, spsb-2, spt-16, srgp-1,
sun-1, sws-1, T07F8.4, T12C9.7, T16G12.6, tag-124, tbg-1, tftc-3, tim-1, toca-2, trm-1, tut-2, ubq-1, ulp-2, usp-46, vps-39, vrk-1, wapl-1, wht-2, xpg-1, Y55F3AM.9, zen-4, zfp-2, zif-1, ztf-3
